GO term: female sex determination
Species: Danio rerio
Database: Gene Ontology annotations
Description: The specification of female sex of an individual organism.
Identifier: GO:0030237
Parent terms: is a sex determination; part of multicellular organism development
Child terms with annotated genes: female germ-line sex determination (1); female somatic sex determination (1)
Aspect: biological process
Evidence codes: IGI genetic interaction; IMP mutant phenotype

Genes annotated directly (2):
- cyp17a1 (cytochrome P450 family 17 subfamily A member 1): acts upstream of or within positive effect, IGI with fshb PMID:30202919; IMP PMID:30202919
- cyp19a1a (cytochrome P450 family 19 subfamily A member 1a): acts upstream of or within, IMP PMID:28203731

Further genes annotated to more specific terms (1):
e2f5
